WL-305634
Homo sapiens, Probes & Drugs

Targets (7):
- ALDH1A1 (aldehyde dehydrogenase 1 family member A1): biochemical pActivity 5.15
- CYP2C19 (cytochrome P450 family 2 subfamily C member 19): biochemical pActivity 5.15
- CYP3A4 (cytochrome P450 family 3 subfamily A member 4): biochemical pActivity 4.45
- FTL (ferritin light chain): biochemical pActivity 4.5
- KMT2A (lysine methyltransferase 2A): biochemical pActivity 5.05
- MEN1 (menin 1): biochemical pActivity 5.05
- TGR: biochemical pActivity 5.15
